Organism: Candida albicans SC5314
Source: Candida Genome Database phenotype annotations

Genes whose perturbation gives this phenotype (1):
- PUT3 (Put3p): null, homozygous diploid, classical genetics PMID:29242833

Phenotype: utilization of carbon source: decreased (proline)
Parent terms: is a utilization of carbon source: decreased
